Nelfb (negative elongation factor complex member B)
Mus musculus, TransmiR v3, ChIP-seq

Level 1: binding at a predicted promoter (50):
mmu-mir-7073, mmu-mir-546, mmu-mir-12180, mmu-mir-7023, mmu-mir-12202, mmu-mir-497b, mmu-mir-186, mmu-mir-5136, mmu-mir-688, mmu-mir-6926, mmu-mir-707, mmu-mir-12191, mmu-mir-7053, mmu-mir-6957, mmu-mir-7671, mmu-mir-12192, mmu-mir-1956, mmu-mir-26a-2, mmu-mir-5615-2, mmu-mir-12188, mmu-mir-138-2, mmu-mir-3057, mmu-mir-12197, mmu-mir-12187, mmu-mir-1951,
mmu-mir-5119, mmu-mir-7038, mmu-mir-101c, mmu-mir-326, mmu-mir-8107, mmu-mir-5620, mmu-mir-7022, mmu-mir-7085, mmu-mir-5615-1, mmu-mir-26b, mmu-mir-7042, mmu-mir-6899, mmu-mir-129b, mmu-mir-5106, mmu-mir-1970c, mmu-mir-12206, mmu-mir-7060, mmu-mir-5627, mmu-mir-1970b, mmu-mir-505, mmu-mir-1945, mmu-mir-12185, mmu-mir-1946b, mmu-mir-7666, mmu-mir-7658

Level 2: binding at a promoter supported by high-throughput data (251):
mmu-mir-127, mmu-mir-8094, mmu-mir-7084, mmu-mir-3099, mmu-mir-692-2, mmu-mir-6975, mmu-mir-7009, mmu-mir-191, mmu-mir-667, mmu-mir-125a, mmu-mir-339, mmu-mir-1291, mmu-mir-9769, mmu-mir-7663, mmu-mir-6907, mmu-mir-142a, mmu-mir-376a, mmu-mir-382, mmu-mir-3474, mmu-mir-7037, mmu-mir-219b, mmu-mir-6928, mmu-mir-199a-2, mmu-mir-7650, mmu-mir-103-2,
mmu-mir-692-3, mmu-mir-7002, mmu-mir-7237, mmu-mir-5131, mmu-mir-540, mmu-mir-487b, mmu-mir-7068, mmu-mir-7087, mmu-mir-6913, mmu-mir-744, mmu-mir-434, mmu-mir-1192, mmu-mir-539, mmu-mir-151, mmu-mir-3091, mmu-mir-6996, mmu-mir-677, mmu-mir-3102, mmu-mir-8114, mmu-mir-33, mmu-mir-6961, mmu-mir-666, mmu-mir-3473f, mmu-mir-1188, mmu-mir-6979,
mmu-mir-882, mmu-mir-29a, mmu-mir-199b, mmu-mir-381, mmu-mir-5133, mmu-mir-6418, mmu-mir-3066, mmu-mir-494, mmu-mir-376c, mmu-mir-425, mmu-mir-7089, mmu-let-7e, mmu-mir-300, mmu-mir-7a-1, mmu-mir-5114, mmu-mir-30e, mmu-mir-1894, mmu-mir-5622, mmu-mir-3070-2, mmu-mir-377, mmu-mir-6988, mmu-mir-496a, mmu-mir-485, mmu-mir-5625, mmu-mir-544,
mmu-mir-671, mmu-mir-1982, mmu-mir-7075, mmu-mir-6951, mmu-mir-491, mmu-mir-7655, mmu-mir-3535, mmu-mir-3618, mmu-mir-8092, mmu-mir-30c-1, mmu-mir-3072, mmu-mir-6960, mmu-mir-3094, mmu-mir-7652, mmu-mir-6901, mmu-mir-433, mmu-mir-7024, mmu-mir-412, mmu-mir-6910, mmu-mir-155, mmu-mir-146a, mmu-mir-431, mmu-mir-3070-1, mmu-mir-6516, mmu-mir-493,
mmu-mir-6965, mmu-mir-1306, mmu-mir-770, mmu-mir-7082, mmu-mir-23b, mmu-mir-7067, mmu-mir-5122, mmu-mir-6998, mmu-let-7f-1, mmu-mir-5121, mmu-mir-5113, mmu-mir-101b, mmu-mir-706, mmu-mir-1949, mmu-mir-6992, mmu-mir-7219, mmu-mir-7026, mmu-mir-5134, mmu-mir-668, mmu-mir-5125, mmu-mir-7225, mmu-mir-6967-2, mmu-mir-5618, mmu-mir-370, mmu-mir-543,
mmu-mir-329, mmu-mir-3084-2, mmu-mir-7069, mmu-mir-6997, mmu-mir-6984, mmu-mir-3076, mmu-mir-1942, mmu-mir-1960, mmu-mir-541, mmu-mir-3064, mmu-let-7a-1, mmu-mir-1197, mmu-mir-432, mmu-mir-758, mmu-mir-6371, mmu-mir-6945, mmu-mir-3473g, mmu-mir-214, mmu-mir-6959, mmu-mir-1938, mmu-mir-3473e, mmu-mir-136, mmu-mir-7646, mmu-mir-453, mmu-mir-423,
mmu-mir-8097, mmu-mir-380, mmu-mir-207, mmu-mir-150, mmu-mir-7017, mmu-mir-1843b, mmu-mir-6946, mmu-mir-376b, mmu-mir-6932, mmu-mir-877, mmu-mir-7006, mmu-mir-337, mmu-mir-7021, mmu-mir-6955, mmu-mir-7674, mmu-mir-3473d, mmu-mir-7065, mmu-mir-7647, mmu-mir-7036b, mmu-mir-6935, mmu-mir-5619, mmu-mir-410, mmu-mir-686, mmu-mir-7682, mmu-mir-369,
mmu-mir-99b, mmu-mir-1957a, mmu-mir-1934, mmu-mir-24-1, mmu-mir-6920, mmu-mir-1191a, mmu-mir-7048, mmu-mir-140, mmu-mir-6931, mmu-mir-1893, mmu-mir-1906-1, mmu-mir-5130, mmu-mir-678, mmu-mir-6994, mmu-mir-7079, mmu-mir-719, mmu-mir-679, mmu-mir-3113, mmu-mir-7648, mmu-mir-1b, mmu-mir-6948, mmu-mir-665, mmu-mir-7046, mmu-mir-6986, mmu-mir-7092,
mmu-mir-29b-1, mmu-mir-1193, mmu-mir-3084-1, mmu-mir-7669, mmu-mir-143, mmu-mir-409, mmu-mir-299a, mmu-mir-6987, mmu-mir-154, mmu-mir-379, mmu-let-7f-2, mmu-mir-7071, mmu-mir-3082, mmu-mir-7661, mmu-mir-761, mmu-mir-6897, mmu-mir-341, mmu-mir-3572, mmu-let-7d, mmu-mir-301a, mmu-mir-3077, mmu-mir-411, mmu-mir-7116, mmu-mir-7052, mmu-mir-145a,
mmu-mir-654, mmu-mir-148b, mmu-mir-7050, mmu-mir-3098, mmu-mir-98, mmu-mir-3068, mmu-mir-21a, mmu-mir-5710, mmu-mir-5123, mmu-mir-7090, mmu-mir-3154, mmu-mir-323, mmu-mir-1930, mmu-mir-872, mmu-mir-495, mmu-mir-27b, mmu-mir-1839, mmu-mir-134, mmu-mir-7045, mmu-mir-7672, mmu-mir-320, mmu-mir-7238, mmu-mir-704, mmu-mir-7030, mmu-mir-673,
mmu-mir-7036a
